# gga-miR-726-5p

Organism: Gallus gallus
Source: miRDB v6.0
Method: targets predicted by MirTarget, scored from 50 to 100; a score above 80 is most likely real

Predicted targets, score 80 to 90 (39):
- ACBD5 (acyl-CoA binding domain containing 5)
- ACSL1 (acyl-CoA synthetase long-chain family member 1)
- ARL6IP5 (ADP ribosylation factor like GTPase 6 interacting protein 5)
- ARPC2 (actin related protein 2/3 complex subunit 2)
- BCKDHB (branched chain keto acid dehydrogenase E1 subunit beta)
- BLOC1S6 (biogenesis of lysosomal organelles complex 1 subunit 6)
- BPGM (bisphosphoglycerate mutase)
- CEP41 (centrosomal protein 41)
- CHIC1 (cysteine rich hydrophobic domain 1)
- COLEC12 (collectin subfamily member 12)
- CTBS (chitobiase)
- FAM117B (family with sequence similarity 117 member B)
- FAM26E (family with sequence similarity 26 member E)
- FBXO7 (F-box protein 7)
- GUSB (glucuronidase beta)
- ITGB8 (integrin subunit beta 8)
- JMJD4 (jumonji domain containing 4)
- KCTD9 (potassium channel tetramerization domain containing 9)
- LOC421108 (chloride channel protein D-like)
- LYPD2 (LY6/PLAUR domain containing 2)
- MFSD7 (major facilitator superfamily domain containing 7)
- MOB3B (MOB kinase activator 3B)
- NUP153 (nucleoporin 153)
- PCDH7 (protocadherin 7)
- PHF20L1 (PHD finger protein 20 like 1)
- PRIM2 (primase (DNA) subunit 2)
- PRR5 (proline rich 5)
- RTFDC1 (replication termination factor 2 domain containing 1)
- SLC1A3 (solute carrier family 1 member 3)
- SLK (STE20 like kinase)
- SMAD9 (SMAD family member 9)
- SVIL (supervillin)
- TGFBR3 (transforming growth factor beta receptor 3)
- TLR16 (toll like receptor 16)
- TMEM62 (transmembrane protein 62)
- TMX3 (thioredoxin related transmembrane protein 3)
- TSSC4 (tumor suppressing subtransferable candidate 4)
- VPS54 (VPS54 subunit of GARP complex)
- ZNF652 (zinc finger protein 652)

Predicted targets, score 90 to 100 (10):
- CD36 (CD36 molecule)
- CFAP20DC (CFAP20 domain containing)
- ERC1 (ELKS/RAB6-interacting/CAST family member 1)
- FAM20C (FAM20C golgi associated secretory pathway kinase)
- FNBP1L (formin binding protein 1 like)
- KIDINS220 (kinase D-interacting substrate 220kDa)
- PDPK1 (3-phosphoinositide dependent protein kinase 1)
- PRKCI (protein kinase C iota)
- SNRPB2 (small nuclear ribonucleoprotein polypeptide B2)
- STIM2 (stromal interaction molecule 2)

Transcript models since retired from RefSeq, score 80 or more (28):
XM_015276063, XM_015286457, XM_015289410, XM_015273159, XM_015283693, XM_015288717, XM_015281364, XM_015301418, XM_015286786, XM_015290718, XM_015291474, XM_015286800, XM_015293305, XM_004949588, XM_015280718, XM_015292409, XM_015286758, XM_015292414, XM_015286594, XM_015286599, XM_015273158, XM_015290542, XM_015289597, XM_015276064, XM_015286793,
XM_015291480, XM_004937931, XM_015296411
